Structure: adult lateral fan-shaped body tangential-protocerebrum neuron ExFl1
Species: Drosophila melanogaster
Database: Alliance of Genome Resources curated wild-type expression
Description: Lateral fan-shaped body tangential neuron that projects posteriorly, arborizing in the middle inferior medial protocerebrum and lateral accessory lobe (ventral body), before projecting across the midline to circle around the contralateral side of the ellipsoid body, and innervating the fan-shaped body (Young and Armstrong, 2010). Innervation of the lateral accessory lobes is postsynaptic, while that of the fan-shaped body, in layer 2, is presynaptic (Young and Armstrong, 2010; Hulse et al., 2021). The cell bodies of neurons in this class are found in the anterior brain, dorsal to the antennal lobes (Young and Armstrong, 2010).
Identifier: FBbt:00007534
Synonyms: ExFl1; F1 neuron; FB2B; lateral fan-shaped neuron ExFl1
Parent terms: is a adult lateral fan-shaped body tangential neuron; is a adult fan-shaped body layer 2 tangential neuron

Genes expressed here (1):
- cv-c (crossveinless c): (adult stage, in situ reporter) PMID:20187142
